# PMC6092349-41389 2018 72 MOESM12 ESM.xlsx-Sheet1-Supplementary Table S2 List Of Down-Regulated Genes In Noc 16H Vs Ctrl

Organism: Homo sapiens
Source: Enrichr library Rummagene signatures
Set type: gene sets mined from supplementary tables of open-access papers
Resource: https://rummagene.com/

Labelled down (426):
TMPO, DBF4, SRSF2, GINS1, CEP44, SMC2, RRM2, JPH2, RTKN2, JADE1, SUV39H1, POGLUT3, TRAIP, CENPH, CENPM, SGO1, NSD2, TROAP, ITGA10, HIRIP3, IGFBP4, EXO1, GMNN, MXD3, MCM4,
PBK, PKMYT1, KIF15, DDIAS, HMGB3, UBE2T, IDH2, KIF20A, CDK1, KIFC1, PCLAF, NUP35, CEACAM1, TEDC1, DTL, DHFR, WDR76, CDCA3, FHL1, MNS1, CDC7, GBP2, EMP2, LBR, REXO5,
FOXM1, XRCC2, HNRNPA1L3, ASF1B, KNSTRN, ARL6IP1, PIM1, BIRC5, CFHR1, BRIP1, BLM, FILIP1L, HROB, CD34, CEMIP, NCAPH, RFWD3, DTYMK, VRK1, E2F8, KIF2C, PIF1, CLDN11, UBE2C, LIN9,
CEACAM6, GTSE1, PTN, MCM5, BRCA1, HJURP, POSTN, DEPDC1B, POLE, ZWINT, NCAPD2, SKA3, DDX11, ATAD2, PSG3, CDK2, CTSV, FANCG, SULF1, NRGN, KIF23, LIG1, RMI2, GAS2L3, HSPA2,
MEGF6, G2E3, NEMP1, MCM2, PPL, APOBEC3D, CDC45, CDCA7, NUSAP1, VIT, PLK1, RMI1, C1QTNF2, GBP3, FIGNL1, FANCD2, FBXO5, SCML2, ESPL1, DNMT1, CEBPD, NUP210, APOLD1, PSG4, FANCI,
DNA2, COL4A4, CRISPLD2, MCM3, PHF19, INCENP, NDE1, HMMR, USP13, CPAP, DUT, CNNM1, ATOH8, TTK, RRM1, PSG9, NMU, DNMT3B, FAM20C, CDCA5, SGO2, CDKN2C, CDCA8, CENPU, NRXN3,
SAPCD2, KIF4A, PTTG1, ICA1L, CCNA2, LMNB1, CTNNAL1, PLCE1, MELK, LMOD1, CENPN, PARP2, KIF18B, ORC6, SPC25, SASS6, PSRC1, CDCA2, NRM, GAS6, IMPA2, DEK, TMEM97, ASPM, LDB3,
TK1, CEP128, MCM10, CEP78, GKAP1, CIP2A, NEIL3, DSN1, CLSPN, LOXL2, RAD51, SHMT1, ECT2, PRELP, SCLT1, SPAG5, EPOR, CDC6, CCDC138, PARPBP, CTSL, ATP23, RACGAP1, SYT12, FKBP5,
CDC25C, CEP55, POLA1, CFHR2, MEST, CDC20, RPA3, BCL2L12, NUDT1, RUMY1, GPR19, CEP192, PDE1A, CIT, LCORL, NCAPG, ANLN, SAP30, IGFBP5, FAM110A, APOBEC3B, LRRCC1, HNRNPA1, PTTG3P, ANP32E,
MZT1, TUBD1, GINS2, MBOAT1, NDC1, RFC3, PRC1, GBP1, CENPO, CCDC80, HMGB1, SPC24, MYBL2, PTGIS, NCAPH2, PIMREG, HMGN2, ELOVL2, NASP, FANCA, APOBEC3G, E2F2, TMEM106C, BUB1, MTFR2,
CBR3, TIMELESS, SUV39H2, PRR11, CKS1B, GJC1, KNL1, KIF22, DDX12P, DLGAP5, KIF20B, MYB, RAD51AP1, COQ2, MCM7, CENPQ, AURKB, COL14A1, HELLS, CENPW, FANCB, PSG6, NDC80, ADAMTS15, NCAPG2,
KIF11, MCM8, PDE7B, ZNF367, CENPF, HMGB2, UBE2S, TRIM59, HADH, PDE1C, PTTG2, PSG7, PSG1, NANOS1, LMNB2, ACKR3, MKI67, HNRNPA1L2, MND1, PSG8, CCL2, CEP57L1, TYMS, CNTRL, WEE1,
HAUS8, CCNB1, OLFML2B, BRCA2, SHCBP1, OIP5, DAPK2, RFC2, IQGAP3, NUF2, DHFR2, TCF19, CENPI, RAD21, CKAP2, CENPE, ASRGL1, KIF4B, EFEMP1, MIS18BP1, RAD54L, POC1A, STMN1, SUN2, TNFRSF11B,
H2AZ2, APOBEC3H, CEP70, CLEC2D, ACBD7, H2AX, ARHGAP11A, HYLS1, KIF18A, DSCC1, WDR62, APOBEC3F, DDX11L8, TICRR, ATRNL1, TONSL, SPDL1, CCDC150, CKS2, BMP4, OPN1SW, STK17B, EZH2, POLE2, TOP2A,
WDHD1, GPSM2, KPNA2, RUMY4, AURKA, RUMY2, MOXD1, PLK4, NEK2, COL4A2, TMEM71, STIL, E2F1, CDCA7L, ORC1, ARTN, SMC4, TPX2, BUB1B, RBL1, CEACAM5, SCARA3, KIF14, TXNDC16, VCAM1,
NEURL1B, USP1, CDT1, ATAD5, CDKN3, TEDC2, BAMBI, ESCO2, RPL22L1, FBXO43, H2AZ1, ITIH3, POLQ, GPR137C, CENPK, DEPDC1, ARHGAP19, CEACAM7, CCNF, MAD2L1, COL4A1, NID1, SPIN4, SOX11, POLA2,
CDC25B, GINS4, TMSB15A, CKAP2L, RUMY3, PRIM2, TRIP13, GEN1, C5, RECQL4, PSMC3IP, CDC25A, KCNK2, SACK1D, TACC3, GGH, SKP2, CCHCR1, RPL39L, MSH2, DIAPH3, MCM6, GINS3, SYNPO2, SKA1,
CCNB2

Study: PMC6092349
